microRNA set: Tmc8
Species: Mus musculus
Database: miEAA, miRTarBase mature

microRNAs (3):
- mmu-miR-324-5p
- mmu-miR-340-5p
- mmu-miR-466l-3p
